Organism: Candida albicans SC5314
Source: Gene Ontology annotations
Aspect: molecular function
Evidence codes: IBA biological aspect of ancestor; IDA direct assay; ISS sequence or structural similarity

Genes annotated directly (5):
- CKB2: enables, IDA PMID:12722181; ISS PMID:15813744; IBA
- GCN1 (Gcn1p): enables, IBA
- ATG13: enables, IBA
- CKB1: enables, IDA PMID:12722181; ISS PMID:15813744; IBA
- SNF4: enables, IBA

Further genes annotated to more specific terms (34):
- ATG17
- BCY1
- BUR2 (Bur2p)
- CAALFM_C101820CA
- CAALFM_C104090CA (uncharacterized protein)
- CAALFM_C204740CA (uncharacterized protein)
- CAALFM_C302720WA (uncharacterized protein)
- CAALFM_C405330CA (uncharacterized protein)
- CAALFM_C405970WA (uncharacterized protein)
- CCN1 (Ccn1p)
- CDC42 (Rho family GTPase)
- CKS1
- CLB2 (B-type cyclin)
- CLB4 (B-type cyclin)
- CLG1 (Clg1p)
- CLN3 (cyclin)
- DBF4
- HYM1 (Hym1p)
- KEL1 (Kel1p)
- KIC1
- MOB1 (Mob1p)
- MOB2 (Mob2p)
- PCL1 (Pcl1p)
- PCL2 (cyclin)
- PCL5 (Pcl5p)
- PCL7 (Pcl7p)
- PHO80
- RHB1 (putative GTPase)
- RPP1A (ribosomal protein P1)
- RPP1B (ribosomal protein P1 beta)
- SAK1
- SOL1 (Sol1p)
- SSN8
- TFB3 (TFIIH/NER complex subunit)

GO term: protein kinase regulator activity
Modulates the activity of a protein kinase, an enzyme which phosphorylates a protein.
Identifier: GO:0019887
Parent terms: is a kinase regulator activity
Child terms with annotated genes: protein kinase inhibitor activity (5); cAMP-dependent protein kinase regulator activity (3); cyclin-dependent protein kinase regulator activity (18); protein kinase activator activity (20)
